microRNA set: Adenocarcinoma, Gastric-Esophageal Junction
Species: Homo sapiens
Database: miEAA, HMDD precursor

microRNAs (7):
- hsa-mir-192
- hsa-mir-302c
- hsa-mir-549a
- hsa-mir-222
- hsa-mir-21
- hsa-mir-645
- hsa-mir-381
